Organism: Mus musculus
Source: Alliance of Genome Resources curated wild-type expression
Aspect: anatomical structure

Genes expressed here (38):
- Dlx1 (distal-less homeobox 1): (TS24, immunohistochemistry) PMID:17259176; (TS20, RNA in situ) PMID:35377797; 1 more
- Lhx6 (LIM homeobox protein 6): (TS23, RNA in situ) PMID:9570771; (TS22, RNA in situ) PMID:20436929; 5 more
- Hes6 (hairy and enhancer of split 6): (TS20, RNA in situ) PMID:35377797
- Srcin1 (SRC kinase signaling inhibitor 1): (TS20, immunohistochemistry) PMID:29161354
- Dcx (doublecortin): (TS20, RNA in situ) PMID:35175194
- Mir124a-1hg (Mir124-1 host gene (non-protein coding)): (TS20, RNA in situ) PMID:35175194; (TS22, RNA in situ) PMID:35175194
- Aif1 (allograft inflammatory factor 1): (TS22, immunohistochemistry) PMID:40770097; (TS24, immunohistochemistry) PMID:40770097
- Gucy1a1 (guanylate cyclase 1, soluble, alpha 1): (TS23, RNA in situ) PMID:24155296; (TS22, RNA in situ) PMID:35175194; 2 more
- Dlx5 (distal-less homeobox 5): (TS20, RNA in situ) PMID:35377797
- Lhx8 (LIM homeobox protein 8): (TS20, RNA in situ) PMID:22435649; (TS21, RNA in situ) PMID:22435649
- Pitrm1 (pitrilysin metallepetidase 1): (TS23, RNA in situ) PMID:19877269; (TS20, RNA in situ) PMID:19877269
- Cdkn1b (cyclin dependent kinase inhibitor 1B): (TS20, immunohistochemistry) PMID:23022035
- Cdkn1c (cyclin dependent kinase inhibitor 1C): (TS20, RNA in situ) PMID:23022035
- Dlx6os1 (distal-less homeobox 6, opposite strand 1): (TS22, RNA in situ) PMID:15376329
- Sp9 (trans-acting transcription factor 9): (TS20, RNA in situ) PMID:35377797
- Adamts5 (ADAM metallopeptidase with thrombospondin type 1 motif 5): (TS22, RNA in situ) PMID:18799682
- Nos1 (nitric oxide synthase 1, neuronal): (TS21, RNA in situ) PMID:24155296; (TS23, RNA in situ) PMID:24155296
- Cited2 (Cbp/p300-interacting transactivator, with Glu/Asp-rich carboxy-terminal domain, 2): (TS22, RNA in situ) PMID:35175194; (TS20, RNA in situ) PMID:35175194
- Ccnd2 (cyclin D2): (TS20, immunohistochemistry) PMID:16627858; (TS22, immunohistochemistry) PMID:16627858
- Rprm (reprimo, TP53 dependent G2 arrest mediator candidate): (TS20, RNA in situ) PMID:35175194
- Epha4 (Eph receptor A4): (TS24, immunohistochemistry) PMID:24381199; (TS22, immunohistochemistry) PMID:24381199; 2 more
- Nr2f2 (nuclear receptor subfamily 2, group F, member 2): (TS21, immunohistochemistry) PMID:22791192; (TS24, immunohistochemistry) PMID:22791192
- Rapgef5 (Rap guanine nucleotide exchange factor (GEF) 5): (TS20, RNA in situ) PMID:14643017; (TS22, RNA in situ) PMID:20436929
- Ebf1 (early B cell factor 1): (TS22, RNA in situ) PMID:35175194
- Gsx2 (GS homeobox 2): (TS20, RNA in situ) PMID:35377797
- Prox1 (prospero homeobox 1): (TS20, RNA in situ) PMID:35377797
- Insm1 (insulinoma-associated 1): (TS20, RNA in situ) PMID:35377797
- Mki67 (antigen identified by monoclonal antibody Ki 67): (TS21, immunohistochemistry) PMID:15280216; (TS24, immunohistochemistry) PMID:15280216
- Ascl1 (achaete-scute family bHLH transcription factor 1): (TS20, RNA in situ) PMID:35377797; (TS20, immunohistochemistry) PMID:7965042
- Dlx2 (distal-less homeobox 2): (TS24, immunohistochemistry) PMID:17259176; (TS20, knock-in reporter) PMID:11060228; 5 more
- Tubb3 (tubulin, beta 3 class III): (TS20, RNA in situ) PMID:35175194; (TS22, RNA in situ) PMID:35175194
- St18 (suppression of tumorigenicity 18): (TS20, RNA in situ) PMID:35377797
- Isl1 (ISL1 transcription factor, LIM/homeodomain): (TS20, RNA in situ) PMID:35377797
- Mbip (MAP3K12 binding inhibitory protein 1): (TS20, RNA in situ) PMID:18799682; (TS22, RNA in situ) PMID:18799682
- Gsx1 (GS homeobox 1): (TS20, RNA in situ) PMID:35377797
- Ccnd1 (cyclin D1): (TS22, immunohistochemistry) PMID:16627858; (TS20, immunohistochemistry) PMID:16627858
- Nos2 (nitric oxide synthase 2, inducible): (TS23, RNA in situ) PMID:24155296
- Olig2 (oligodendrocyte transcription factor 2): (TS20, immunohistochemistry) PMID:16627858; (TS20, RNA in situ) PMID:35377797; 3 more

Structure: medial ganglionic eminence subventricular zone
Identifier: EMAPA:38309
Parent terms: is a ganglionic eminence subventricular zone; part of medial ganglionic eminence
